GO term: methyl/ethyl malonyl-CoA decarboxylase activity
Species: Caenorhabditis elegans
Database: Gene Ontology annotations
Description: Catalysis of the reaction: (S)-methylmalonyl-CoA + H+ = CO2 + propanoyl-CoA or (2S)-ethylmalonyl-CoA + H+ = butanoyl-CoA + CO2.
Identifier: GO:0004492
Parent terms: is a carboxy-lyase activity
Aspect: molecular function
Evidence codes: IEA electronic annotation

Genes annotated directly (1):
- C32E8.9 (Ethylmalonyl-CoA decarboxylase): enables, IEA
